GO term: cap-dependent translational initiation
Species: Macaca mulatta
Database: Gene Ontology annotations
Description: The process where the cap structure, composed of a 7- methylguanosine (m7G) group and associated cap-binding proteins, located at the 5' end of an mRNA molecule, which serves as a molecular tag that marks the spot where the 40S ribosomal subunit, is recruited and will then scan in a 5' to 3' direction until an AUG codon is encountered in an appropriate sequence context to initiate mRNA translation.
Identifier: GO:0002191
Parent terms: is a cytoplasmic translational initiation
Aspect: biological process
Evidence codes: IEA electronic annotation

Genes annotated directly (2):
- EIF3D (eukaryotic translation initiation factor 3 subunit D): involved in, IEA
- SLBP (stem-loop histone mRNA binding protein): involved in, IEA
